Compounds and their targets, DGIdb
Organism: Homo sapiens

ADENOSINE A2B RECEPTOR ANTAGONIST PBF-1129: ADORA2B (TTD)
YT-146: ADORA2B (TTD)
AB-NECA: ADORA2B (agonist; GuideToPharmacology)
QAF805: ADORA2B (inhibitor; ChEMBL); ADORA3 (inhibitor; ChEMBL)
LAS101057: ADORA2B (inhibitor; ChEMBL, TTD)
AS95: ADORA2B (inhibitor; GuideToPharmacology)
ISAM-140: ADORA2B (inhibitor; GuideToPharmacology)
DAX: ADORA2B (inhibitor; GuideToPharmacology)
PSB-0788: ADORA2B (inhibitor; GuideToPharmacology)
AS16: ADORA2B (inhibitor; GuideToPharmacology)
XCC: ADORA2B (inhibitor; GuideToPharmacology)
AS74: ADORA2B (inhibitor; GuideToPharmacology)
OSIP339391: ADORA2B (inhibitor; GuideToPharmacology)
DEPX: ADORA2B (inhibitor; GuideToPharmacology)
[125I]ABOPX: ADORA2B (inhibitor; GuideToPharmacology)
BAY-545: ADORA2B (inhibitor; GuideToPharmacology)
3-ISOBUTYL-8-PYRROLIDINOXANTHINE: ADORA2B (inhibitor; GuideToPharmacology)
AS94: ADORA2B (inhibitor; GuideToPharmacology)
AS96: ADORA2B (inhibitor; GuideToPharmacology)
AS100: ADORA2B (inhibitor; GuideToPharmacology); ADORA1 (inhibitor; GuideToPharmacology)
BW-A1433: ADORA2B (inhibitor; GuideToPharmacology); ADORA3 (inhibitor; GuideToPharmacology)
ALLOXAZINE: ADORA2B (inhibitor; GuideToPharmacology); CYP1A2 (DTC)
MRS-3481: ADORA3 (DTC)
CHROMOCARB: ADORA3 (DTC); ADORA1 (DTC)
CF602: ADORA3 (TTD)
CIPARGAMIN: ADORA3 (TTD); KCNH2 (TTD)
COMPOUND 6C [PMID: 34435786]: ADORA3 (agonist; GuideToPharmacology)
[3H]HEMADO: ADORA3 (agonist; GuideToPharmacology)
2-PHENYLETHYLYL-ADENOSINE DERIVATIVE: ADORA3 (agonist; GuideToPharmacology)
I-ABA: ADORA3 (agonist; GuideToPharmacology)
[125I]AB-MECA: ADORA3 (agonist; GuideToPharmacology)
MPC-MECA: ADORA3 (agonist; GuideToPharmacology)
MRS5698: ADORA3 (agonist; GuideToPharmacology)
CP608,039: ADORA3 (agonist; GuideToPharmacology); ADORA1 (agonist; GuideToPharmacology)
AB-MECA: ADORA3 (agonist; GuideToPharmacology); ADORA2A (agonist; GuideToPharmacology)
APNEA: ADORA3 (agonist; GuideToPharmacology); ADORA2A (agonist; GuideToPharmacology)
MRS5151: ADORA3 (agonist; GuideToPharmacology); ADORA2A (agonist; GuideToPharmacology); ADORA1 (agonist; GuideToPharmacology)
MRS1505: ADORA3 (inhibitor; GuideToPharmacology)
MRS1476: ADORA3 (inhibitor; GuideToPharmacology)
MRS1486: ADORA3 (inhibitor; GuideToPharmacology)
